ZNF879 (zinc finger protein 879)
Homo sapiens, ChEA3 tissue library, circulatory

Content: genes co-expressed with the factor in samples of this tissue

Co-expressed genes (300):
ZNF112, ZSCAN26, EXOC1, BBS12, IFT70B, PRPF18, RP11-611O2.3, ZMYM4, ZNF322, SPTLC1, VPS41, CARD6, POLR2B, ZNF146, KIAA0753, LARS1, WDR11, SETD3, IFT70A, EIF2A, FSIP1, RUFY1, SMARCAD1, GDI2, ZNF627,
ZNF311, IMPACT, ZNF572, COPB1, ZNF502, PLS3, NBR1, TM9SF2, SKIC3, SNX4, CCNG1, CANX, GTF3C3, BTBD10, USO1, ADAMTS6, EIF3E, C1orf74, EIF4B, AL109923.1, DDX50, ZMYND11, CDV3, PLK2, ZFYVE9,
CEP120, XPC, BRAP, FXR1, KRCC1, FSBP, IDE, ETAA1, ZNF518B, DHX40, YME1L1, ZNF184, POT1, THAP12, TBK1, RALBP1, COPB2, TRIM22, ST13, DCLRE1A, SEC31A, ZNF613, BCAT1, EPRS1, GOLGA5,
AC092835.2, CALHM5, FEZ2, RP11-1277A3.2, TAF2, THNSL1, CRNKL1, ZFR, CATSPERE, TRIM34, ZFP62, TVP23C-CDRT4, ZNF300, INTS8, ARMC1, EXOC2, ECPAS, RP11-432B6.3, ZNF658B, MTREX, CDKL4, RANBP6, AC026348.1, ZNF625, EVC2,
SLC16A1, TRAPPC11, SDAD1, LAMB1, WASHC2A, CUL1, GSPT2, CHD8, ZNF140, MTNAP1, XPOT, PPP4R1, CDYL, RMND1, GTF2H1, RNF6, NUP133, CSNK2A1, TP53BP1, ANKRA2, RP11-244H3.4, STAG1, LRIF1, RPL4, NSFP1,
ZNF155, AQR, ATP11C, WDR75, IFTAP, ATP7B, BBS7, SMC6, BBS10, ZNF501, BIVM-ERCC5, RPL13AP5, LAMA4, ZNF223, DOCK1, CSDE1, WASHC4, ZKSCAN2, FIP1L1, AP3B1, CPD, GCC1, SPESP1, NUB1, MSANTD4,
ABCC4, RCN1, MAP4K4, ATMIN, OR52A5, EEF1B2P3, LIG4, ZCCHC18, ZSCAN20, ZNF221, CPSF3, LACC1, HDLBP, SMG8, AL022397.1, FBXO28, TMTC4, NCOA4, MFAP1, DESI2, SRPK2, IFT46, BOD1, TIGD2, EIF2S3,
MICU2, PDE7B, RAB3GAP1, SPECC1L, MED23, FZD6, PRPF40A, GPR161, MTRF1, ZNF616, MSH3, DHX32, OBI1, DNAJC13, HELQ, WARS2, ANKRD50, ZXDA, ZNF816, ARHGAP21, ZNF449, SEC11A, NRSN1, AC096949.1, RRM2B,
COQ7, RPS6, ASCC3, KDM5B, ASB7, ATE1OSP, TSPAN3, LCA5, EID1, COQ5, TWF1, ITGB1P1, SCYL2, MAP2K4, GRAMD1C, CTD-2331H12.8, TBC1D9, RBM45, RP11-466H18.1, EEF1B2, MKRN2, GOLGA1, ZNF229, SEC23A, ATG5,
RAI14, LMAN1, C7orf25, FAN1, RMP64, TRIM37, PRDM10, CTD-3092A11.3, SF3B1, SPART, NOC3L, CWC22, RNF214, WDR47, EIF4A2, AC090094.1, TLK2, RRAGB, HECTD1, PLRG1, IWS1, FER1L6, CFAP43, TPM4, VIRMA,
AGPS, PTK2, ASNSD1, ZSCAN29, RHOBTB1, WASHC2C, CLTC, PRKAA1, PLEKHG7, EXD2, ZEB1, CFAP58, SART3, CBLL1, CCDC47, ZNF132, IGBP1, ZBTB40, DZIP1, PTPN11, SHLD3, COG5, ZNF823, SNX6, BMS1,
PHF14, RARS1, EIF3A, RP11-65B7.2, TAF7L, RNF146, NKAPL, RAD17, PIBF1, IL36RN, CLINT1, HEATR1, SLC7A2, HSP90B1, TTC23, PGBD1, TDRD7, C8orf48, USP7, PDCD2, ARCN1, AKAP3, SPIRE1, ZNF79, HSPD1P16
